Organism: Homo sapiens
Source: miEAA, miRPathDB GO Biological process mature

microRNAs (10):
hsa-miR-4273, hsa-miR-548aa, hsa-miR-548ac, hsa-miR-548ap-3p, hsa-miR-548bb-3p, hsa-miR-548d-3p, hsa-miR-548h-3p, hsa-miR-548t-3p, hsa-miR-548z, hsa-miR-7156-5p

microRNA set: synaptic vesicle budding
